GO term: regulation of acute inflammatory response
Species: Mus musculus
Database: Gene Ontology annotations
Description: Any process that modulates the frequency, rate, or extent of an acute inflammatory response.
Identifier: GO:0002673
Parent terms: is a regulation of inflammatory response
Regulates: regulates acute inflammatory response
Child terms with annotated genes: Factor XII activation (2); negative regulation of acute inflammatory response (16); positive regulation of acute inflammatory response (36); regulation of acute inflammatory response to antigenic stimulus (27); regulation of acute inflammatory response to non-antigenic stimulus (3); regulation of fever generation (11)
Aspect: biological process
Evidence codes: IDA direct assay; IEA electronic annotation; IMP mutant phenotype; ISO sequence orthology

Genes annotated directly (6):
- Dnase1 (deoxyribonuclease I): involved in, IDA PMID:29191910
- Lrp1 (low density lipoprotein receptor-related protein 1): involved in, ISO; IEA
- Ffar2 (free fatty acid receptor 2): involved in, IMP PMID:19865172
- Rhbdd3 (rhomboid domain containing 3): acts upstream of or within, IMP PMID:23610400
- Dnase1l3 (deoxyribonuclease 1-like 3): involved in, IDA PMID:29191910
- Prnp (prion protein): involved in, ISO; IEA

Further genes annotated to more specific terms (56):
- Ighg2a (immunoglobulin heavy constant gamma 2A)
- Ighg3 (Immunoglobulin heavy constant gamma 3)
- Tnf (tumor necrosis factor)
- Fcgr3 (Fc receptor, IgG, low affinity III)
- Ptges (prostaglandin E synthase)
- Aoc3 (amine oxidase, copper containing 3)
- Fcer1g (Fc receptor, IgE, high affinity I, gamma polypeptide)
- Il4 (interleukin 4)
- Ins2 (insulin II)
- Fcer1a (Fc receptor, IgE, high affinity I, alpha polypeptide)
- Ash1l (ASH1 like histone lysine methyltransferase)
- Fut7 (fucosyltransferase 7)
- Ighg2c (immunoglobulin heavy constant gamma 2C)
- Park7 (Parkinson disease (autosomal recessive, early onset) 7)
- Il6 (interleukin 6)
- Ighe (Immunoglobulin heavy constant epsilon)
- Ffar3 (free fatty acid receptor 3)
- Tnfsf11 (tumor necrosis factor (ligand) superfamily, member 11)
- Ighg (Immunoglobulin heavy chain (gamma polypeptide))
- Ccl5 (C-C motif chemokine ligand 5)
- Il20rb (interleukin 20 receptor beta)
- Adcyap1 (adenylate cyclase activating polypeptide 1)
- Btk (Bruton agammaglobulinemia tyrosine kinase)
- Ighg1 (immunoglobulin heavy constant gamma 1 (G1m marker))
- Cnr1 (cannabinoid receptor 1)
- Pik3cg (phosphatidylinositol-4,5-bisphosphate 3-kinase catalytic subunit gamma)
- Ins1 (insulin I)
- Selenos (selenoprotein S)
- C2cd4a (C2 calcium-dependent domain containing 4A)
- Ighg2b (immunoglobulin heavy constant gamma 2B)
- Ednrb (endothelin receptor type B)
- Zp3 (zona pellucida glycoprotein 3)
- Ptger3 (prostaglandin E receptor 3 (subtype EP3))
- Pla2g2d (phospholipase A2, group IID)
- Npy5r (neuropeptide Y receptor Y5)
- Pparg (peroxisome proliferator activated receptor gamma)
- Adam8 (a disintegrin and metallopeptidase domain 8)
- Tnfrsf11a (tumor necrosis factor receptor superfamily, member 11a, NFKB activator)
- Tac1 (tachykinin 1)
- Fcgr2b (Fc receptor, IgG, low affinity IIb)
- Spn (sialophorin)
- Npy (neuropeptide Y)
- Adora1 (adenosine A1 receptor)
- Hpse (heparanase)
- Nlrp3 (NLR family, pyrin domain containing 3)
- C3 (complement component 3)
- Ccr5 (C-C motif chemokine receptor 5)
- Il1b (interleukin 1 beta)
- F12 (coagulation factor XII (Hageman factor))
- Ptgs2 (prostaglandin-endoperoxide synthase 2)
- Npy1r (neuropeptide Y receptor Y1)
- C2cd4b (C2 calcium-dependent domain containing 4B)
- Alox5ap (arachidonate 5-lipoxygenase activating protein)
- Gstp1 (glutathione S-transferase, pi 1)
- Ccr7 (C-C motif chemokine receptor 7)
- Fcgr1 (Fc receptor, IgG, high affinity I)
